# Glial cell, Embryo

Organism: Mus musculus
Source: CellMarker 2.0
Tissue: Embryo
Condition: normal

Marker genes (3):
- S100b (S100 protein, beta polypeptide, neural): experiment (PMID 30581079)
- Omg (oligodendrocyte myelin glycoprotein): experiment (PMID 30581079)
- Olig2 (oligodendrocyte transcription factor 2): experiment (PMID 30581079)

Cell Ontology: CL:0000125
Papers: Identification of Embryonic Neural Plate Border Stem Cells and Their Generation by Direct Reprogramming from Adult Human Blood Cells. Cell stem cell 2019 (PMID 30581079)
